Set: coenzyme biosynthetic process (GO:0009108)
Species: Caenorhabditis elegans
Database: WormEnrichr library Coexpression Predicted GO Biological Process 2018
Set type: genes predicted for the term from their co-expression with genes already linked to it

Genes (165):
C30B5.2, cal-8, F48F7.3, W09D10.5, C01A2.4, B0205.4, Y39B6A.3, cex-2, aps-1, coq-2, D1005.2, Y74C10AL.2, cal-1, tmem-218, T07A9.12, mrpl-41, tmem-208, hen-1, Y39B6A.34, mls-1, trpp-4, ets-9, nphp-4, F41E7.2, ptps-1,
Y71F9AR.2, lsm-7, spcs-1, clk-1, tomm-7, vps-25, Y37D8A.25, iscu-1, coq-3, W09G3.8, nxt-1, dlc-2, F26D11.1, ubl-5, R07E4.3, ral-1, hlh-13, mrpl-24, F13D11.3, R10E4.9, ndub-3, mlc-5, trx-4, mrpl-13, unc-98,
rnt-1, phip-1, C29F7.3, tin-9.1, pmk-3, lsm-6, F37F2.2, arc-1, ZK512.4, F44E2.6, pqn-68, prx-13, F42F12.4, F45G2.9, nipi-4, nduf-6, mrps-24, rpb-9, dnj-21, R05G6.5, F11E6.6, mutd-1, trpp-5, mrpl-23, rsl-24D1,
cox-6A, hlh-15, tin-13, mrps-21, rpl-29, mrps-12, dsc-1, crp-1, pfn-3, strm-1, mrps-7, skr-3, josd-1, sid-5, tin-10, mab-5, C14B9.10, gst-43, tli-1, pfut-1, gtf-2A2, rab-39, ceh-34, dhs-21, immp-1,
taf-13, his-71, natb-1, ift-20, F57B9.1, C07H6.2, serp-1.2, emre-1, F25E2.3, unc-42, dyf-18, dph-3, cal-2, W05B10.4, his-41, tppp-1, hlh-8, ndx-4, ddp-1, ndab-2, T27E9.2, calf-1, ceh-22, afmd-2, lin-11,
mrps-18A, immp-2, ncs-1, ZK792.7, jbts-14, Y41E3.8, mps-2, Y116A8C.30, cfap-20, tmem-231, C43E11.9, F36F2.1, mrpl-10, sec-61.G, arch-1, C55A6.7, mrps-2, gpa-9, bus-18, mksr-1, che-13, znf-593, mrps-11, rab-19, ndx-8,
dlc-3, T09F5.1, dpm-1, C26C6.9, aps-2, sftb-6, nhx-1, lpd-8, acr-7, cuc-1, F55C10.5, mrpl-55, K07C11.10, cri-2, sftd-3
